Gene list: Blue cone monochromatism ORPHA:16
Species: Homo sapiens
Database: Enrichr library Orphanet Augmented 2021
Set type: genes associated with a disease
Resource: http://www.orphadata.org/

Genes (100):
- AC008427
- AC019185
- AIPL1 (AIP like 1 HSP90 co-chaperone)
- ANKRD33 (ankyrin repeat domain 33)
- ARR3 (arrestin 3)
- ASH2LP1 (ASH2L pseudogene 1)
- BSPH1 (binder of sperm protein homolog 1)
- C7orf33 (chromosome 7 open reading frame 33)
- CABP2 (calcium binding protein 2)
- CABP5 (calcium binding protein 5)
- CPLX4 (complexin 4)
- DEFB119 (defensin beta 119)
- DUX4L21 (double homeobox 4 like 21 (pseudogene))
- ELSPBP1 (epididymal sperm binding protein 1)
- FABP12 (fatty acid binding protein 12)
- FAM231C
- FAM47B (family with sequence similarity 47 member B)
- FAM47C (family with sequence similarity 47 member C)
- FAM90A9 (family with sequence similarity 90 member A9)
- GABRR1 (gamma-aminobutyric acid type A receptor subunit rho1)
- GJA10 (gap junction protein alpha 10)
- GNAT1 (G protein subunit alpha transducin 1)
- GNAT2 (G protein subunit alpha transducin 2)
- GNL2P1 (G protein nucleolar 2 pseudogene 1)
- GOLGA2P1 (GOLGA2 pseudogene 1)
- GRK1 (G protein-coupled receptor kinase 1)
- GUCA1C (guanylate cyclase activator 1C)
- GUCY2F (guanylate cyclase 2F, retinal)
- IMPG2 (interphotoreceptor matrix proteoglycan 2)
- KRT18P6 (keratin 18 pseudogene 6)
- LACTBL1 (lactamase beta like 1)
- LRIT1 (leucine rich repeat, Ig-like and transmembrane domains 1)
- LRIT2 (leucine rich repeat, Ig-like and transmembrane domains 2)
- MIOXP1 (myo-inositol oxygenase pseudogene 1)
- NEUROD4 (neuronal differentiation 4)
- NPVF (neuropeptide VF precursor)
- OPN1LW (opsin 1, long wave sensitive)
- OPN1MW (opsin 1, medium wave sensitive)
- OPN1MW2 (opsin 1, medium wave sensitive 2)
- OPN1MW3 (opsin 1, medium wave sensitive 3)
- OR10H3 (olfactory receptor family 10 subfamily H member 3)
- OR10H4 (olfactory receptor family 10 subfamily H member 4)
- OR11H1 (olfactory receptor family 11 subfamily H member 1)
- OR11H2 (olfactory receptor family 11 subfamily H member 2)
- OR1D2 (olfactory receptor family 1 subfamily D member 2)
- OR1D3P (olfactory receptor family 1 subfamily D member 3 pseudogene)
- OR1D4 (olfactory receptor family 1 subfamily D member 4)
- OR1L1 (olfactory receptor family 1 subfamily L member 1)
- OR1S2 (olfactory receptor family 1 subfamily S member 2)
- OR2J1 (olfactory receptor family 2 subfamily J member 1)
- OR2M2 (olfactory receptor family 2 subfamily M member 2)
- OR2M3 (olfactory receptor family 2 subfamily M member 3)
- OR2M5 (olfactory receptor family 2 subfamily M member 5)
- OR2M7 (olfactory receptor family 2 subfamily M member 7)
- OR2T12 (olfactory receptor family 2 subfamily T member 12)
- OR2T4 (olfactory receptor family 2 subfamily T member 4)
- OR2T7 (olfactory receptor family 2 subfamily T member 7 (gene/pseudogene))
- OR4M1 (olfactory receptor family 4 subfamily M member 1)
- OR5P1P (olfactory receptor family 5 subfamily P member 1 pseudogene)
- OR5P3 (olfactory receptor family 5 subfamily P member 3)
- OR6B2 (olfactory receptor family 6 subfamily B member 2)
- OR6B3 (olfactory receptor family 6 subfamily B member 3)
- OR7D4 (olfactory receptor family 7 subfamily D member 4)
- OR7E11P (olfactory receptor family 7 subfamily E member 11 pseudogene)
- OR7E89P (olfactory receptor family 7 subfamily E member 89 pseudogene)
- OR9Q2 (olfactory receptor family 9 subfamily Q member 2)
- PCARE (photoreceptor cilium actin regulator)
- PDC (phosducin)
- PDE6H (phosphodiesterase 6H)
- PDZPH1P (PDZ and pleckstrin homology domains 1, pseudogene)
- PGGT1BP1 (protein geranylgeranyltransferase type I subunit beta pseudogene 1)
- POM121L3P (POM121 transmembrane nucleoporin like 3, pseudogene)
- PRAMEF27 (PRAME family member 27)
- PRR20A (proline rich 20A)
- PRR20B (proline rich 20B)
- PRR20D (proline rich 20D)
- PRR20E (proline rich 20E)
- PRR21 (proline rich 21)
- PSKH2 (protein serine kinase H2)
- RAX (retina and anterior neural fold homeobox)
- RBP3 (retinol binding protein 3)
- RCVRN (recoverin)
- RD3L (RD3 like)
- RDH8 (retinol dehydrogenase 8)
- REXO1L8P (REXO1 like 8, pseudogene)
- RHO (rhodopsin)
- RS1 (retinoschisin 1)
- SAMD7 (sterile alpha motif domain containing 7)
- SAP18P2 (SAP18 pseudogene 2)
- SNRPCP1 (small nuclear ribonucleoprotein polypeptide C pseudogene 1)
- SPATA31B1P (SPATA31 subfamily B member 1, pseudogene)
- TBC1D3P3 (TBC1 domain family member 3 pseudogene 3)
- TEX28 (testis expressed 28)
- TFAP2D (transcription factor AP-2 delta)
- TMEM244 (transmembrane protein 244)
- TRIM64DP (tripartite motif containing 64D, pseudogene)
- TRPM1 (transient receptor potential cation channel subfamily M member 1)
- UBTFL2 (UBTF like 2 (pseudogene))
- VSX2 (visual system homeobox 2)
- ZPBP (zona pellucida binding protein)
